Organism: Homo sapiens
Source: Harmonizome dataset HMDB Metabolites of Enzymes
Set type: metabolite
Association: protein-metabolite associations by manual literature curation
Measurement: association by literature curation

Genes (34):
- APOA5 (apolipoprotein A5)
- CPT2 (carnitine palmitoyltransferase 2)
- PNPLA4 (patatin like domain 4, phospholipase and triacylglycerol lipase)
- APOA1 (apolipoprotein A1)
- CETP (cholesteryl ester transfer protein)
- LIPG (lipase G, endothelial type)
- LIPE (lipase E, hormone sensitive type)
- LIPA (lipase A, lysosomal acid type)
- APOA4 (apolipoprotein A4)
- MTTP (microsomal triglyceride transfer protein)
- CES1 (carboxylesterase 1)
- DGAT2 (diacylglycerol O-acyltransferase 2)
- SLC27A1 (solute carrier family 27 member 1)
- MGLL (monoglyceride lipase)
- CEL (carboxyl ester lipase)
- MOGAT3 (monoacylglycerol O-acyltransferase 3)
- CD36 (CD36 molecule (CD36 blood group))
- DGAT1 (diacylglycerol O-acyltransferase 1)
- PLB1 (phospholipase B1)
- MOGAT2 (monoacylglycerol O-acyltransferase 2)
- MOGAT1 (monoacylglycerol O-acyltransferase 1)
- LPL (lipoprotein lipase)
- PNLIP (pancreatic lipase)
- LIPF (lipase F, gastric type)
- P4HB (prolyl 4-hydroxylase subunit beta)
- LIPC (lipase C, hepatic type)
- PNLIPRP1 (pancreatic lipase related protein 1)
- APOB (apolipoprotein B)
- PNLIPRP2 (pancreatic lipase related protein 2 (gene/pseudogene))
- CPT1A (carnitine palmitoyltransferase 1A)
- APOC3 (apolipoprotein C3)
- APOE (apolipoprotein E)
- PNPLA3 (patatin like domain 3, 1-acylglycerol-3-phosphate O-acyltransferase)
- CPT1B (carnitine palmitoyltransferase 1B)

Gene set: TG(20:4(8Z,11Z,14Z,17Z)/18:3(9Z,12Z,15Z)/20:5(5Z,8Z,11Z,14Z,17Z))
Link: http://www.hmdb.ca/metabolites/HMDB55652
